tryptophan synthase activity
Escherichia coli K-12, Gene Ontology annotations

Catalysis of the reaction: L-serine + (1S,2R)-1-C-(indol-3-yl)glycerol 3-phosphate = L-tryptophan + glyceraldehyde 3-phosphate + H2O.

Identifier: GO:0004834
Parent terms: is a hydro-lyase activity
Aspect: molecular function
Evidence codes: IBA biological aspect of ancestor; IDA direct assay; IEA electronic annotation

Genes annotated directly (2):
- trpB (tryptophan synthase subunit beta): contributes to, IDA PMID:8325869; IBA | enables, IDA PMID:2021608; IEA
- trpA (tryptophan synthase subunit alpha): contributes to, IDA PMID:8463331 | enables, IEA

Complexes and other annotated entities (1):
- TrpAB tryptophan synthase complex: enables, IDA PMID:8797836
